# optic nerve

Organism: Homo sapiens
Source: Enrichr library Enrichr Users Contributed Lists 2020
Set type: gene lists contributed by users
Resource: https://maayanlab.cloud/Enrichr

Genes (189):
HBEGF, CDH22, USP41P, GBP1, CHRDL1, NAV3, MID2, NFKBIE, GBP3, NUDT12, CILP, ADAP2, SFRP5, TNFAIP2, SLC24A4, MMP12, MX2, ANKUB1, IFIT1B, PTAFR, GPX3, CBL, SLC11A1, IRX5, PKP2,
IRF7, SH3GL3, SRD5A1, LONRF2, RSAD2, RASL11A, PPP1R12B, CYBB, TGM1, TOR3A, TRPM2, RAB32, MKX, CNMD, GLIPR1, ISG15, CLGN, TNFSF11, SLC15A3, TLR7, GPR157, MPEG1, CNN1, COL14A1, CRYBB2,
CD22, ST14, CMPK2, WDFY4, ADAM8, USP18, FZD10, PIK3R5, CERS6, ABCA1, SUSD1, LCK, NXNL1, SLC12A8, TNFRSF9, CDSN, DLK1, CDKL5, SLC9B2, PYGL, IGFBPL1, C2, ART3, TIMP1, KIRREL3,
CXCL10, COCH, CCK, DDX60, BTBD17, MDFIC, DOCK2, CXCL13, PTPRC, ZC3H12C, EYA4, PLEKHA4, BLNK, GP1BB, CD68, XDH, SEMA3E, MX1, EPSTI1, VWA7, STX11, GREM1, IFIT1, GBP2, EPHB2,
PLIN4, MOCOS, OCIAD2, GABRB1, SIGLEC1, LYPD1, TAP1, SPON2, VCAM1, OAS3, SCUBE3, TMEM132D, OBSCN, LCN2, CDKN2A, SIGLECL1, CST7, CD72, CDH8, ISG20, SPP1, LRP2, THRSP, HSF4, GALNT15,
SIGLEC24P, ITGAX, CASP1, PLAU, SP110, LAYN, APOBEC1, CEBPA, IL21R, TMEM178B, ABCC12, MOAP1, GPR17, MAL2, PPL, CFB, LGALS3BP, TMC3, PDYN, FOXO3, ITGB8, DHDH, CRLF2, FBN2, AVP,
C3AR1, PTPN4, TLR2, RUNX1, IL2RG, SLC39A14, FMN1, SFRP4, VDR, MET, IFI44, LY9, PIM1, TMEM163, C3, CD274, ITGB2, CLEC7A, SLC39A4, TRIM66, GBP4, CITED1, CD84, GBP7, ABCC3,
LPL, SLAMF7, GBP5, CLIC5, OXT, HVCN1, BST2, CD300LF, ERN1, CSF2RB, AOC3, IFIH1, ACTA1, ALX4
